ribosome biogenesis
Gallus gallus, Gene Ontology annotations

A cellular process that results in the biosynthesis of constituent macromolecules, assembly, and arrangement of constituent parts of ribosome subunits; includes transport to the sites of protein synthesis.

Identifier: GO:0042254
Synonyms: ribosome biogenesis and assembly
Parent terms: is a ribonucleoprotein complex biogenesis
Child terms with annotated genes: ribosomal subunit export from nucleus (11); rRNA processing (144); ribosome assembly (48); ribosomal large subunit biogenesis (62); ribosomal small subunit biogenesis (82)
Aspect: biological process
Evidence codes: IBA biological aspect of ancestor; IEA electronic annotation

Genes annotated directly (3):
- NAF1 (nuclear assembly factor 1 ribonucleoprotein): involved in, IEA; IBA
- C8orf59 (chromosome 8 open reading frame 59): involved in, IEA; IBA
- URB2 (URB2 ribosome biogenesis 2 homolog (S. cerevisiae)): involved in, IBA

Genes annotated directly: involved in, IEA (24):
- BMS1 (BMS1, ribosome biogenesis factor)
- BOP1 (block of proliferation 1)
- DDX47 (DEAD-box helicase 47)
- DHX37 (DEAH-box helicase 37)
- GAR1 (GAR1 ribonucleoprotein)
- GLUL (glutamate-ammonia ligase)
- GTPBP10 (GTP binding protein 10)
- GTPBP4 (GTP binding protein 4)
- IMP3 (IMP3, U3 small nucleolar ribonucleoprotein, homolog (yeast))
- KRR1 (KRR1, small subunit processome component homolog)
- MTG2 (mitochondrial ribosome associated GTPase 2)
- NOC4L (nucleolar complex associated 4 homolog)
- NPM1 (nucleophosmin)
- PES1 (pescadillo ribosomal biogenesis factor 1)
- RCL1 (RNA terminal phosphate cyclase like 1)
- RPL7A (ribosomal protein L7a)
- RPLP0 (ribosomal protein lateral stalk subunit P0)
- RPS28 (ribosomal protein S28)
- RRP7A (ribosomal RNA processing 7 homolog A)
- RRS1 (ribosome biogenesis regulator homolog)
- SBDS (SBDS ribosome maturation factor)
- WDR12 (WD repeat domain 12)
- WDR75 (WD repeat domain 75)
- XPO1 (exportin 1)

Genes annotated directly: involved in, IBA; IEA (4):
CUL4A, CUL4B, DDX31, NVL

Further genes annotated to more specific terms (189):
RPS27L UTP15 TMA16 SURF6 UTP20 EXOSC3 RPF1 RPUSD4 DROSHA RPS17 C1D NSUN4 C1QBP MRPS2 FCF1 SKIV2L2 MCAT SDE2 UTP11 NSA2 NSUN2 RPS21 EXOSC1 MRM1 PDCD2
RAN POP4 PIH1D2 MTG1 DDX28 NOM1 DCAF13 LTV1 RIOK3 DHX30 MTERF3 NOP16 MRM3 RPS16 C23H1ORF109 SRFBP1 RPUSD1 DDX52 AATF RPS12 RPSA2 REXO5 DDX18 RPL35 TBL3
WDR43 UTP14A NOP58 NOC2L RPL14 ZNF622 UTP23 RPF2 RPL7 FDXACB1 LSG1 DIMT1 A0A8V0X950 NOL10 RBFA XRCC5 UTP3 RRP1B NOP14 NUP160 RPS6 UTP6 RPS19BP1 RCC1L FASTKD2
HEATR3 NOP56 RPS3A ERAL1 ERI1 ZNHIT6 EXOSC10 SPATA5L1 RIOK2 RPS27A RPL5 NOL6 LOC107051197 EIF2A WBSCR22 NAT10 LOC100857859 ERI2 MAK16 MRTO4 EBNA1BP2 GTF3A DDX1 REXO4 NOL9
DDX55 DNTTIP2 PWP2 GTPBP6 TFB2M LYAR EIF6 WDR36 PDCD11 SDAD1 MRM2 MPHOSPH10 RSL24D1 EXOSC2 RPS13 WDR55 GEMIN4 EIF1AX UTP18 FSAF1 FTSJ3 DDX10 NOL7 RIOK1 TSR3
UTP4 NOL8 DDX54 RPS7 MPV17L2 GLTSCR2 ERI3 RRP9 RPS11 SPOUT1 RNase_MRP RRP15 CINP RPUSD2 RPS15A METTL25B MALSU1 SLX9 NOB1 MDN1 HEATR1 MYG1 BYSL HNRNPM DHX29
NMD3 NOL11 SPATA5 DIEXF POP1 LAS1L PAK1IP1 PWP1 TFB1M EFL1 EXOSC8 NSUN5 BRIX1 PRKDC NUP88 EIF5B LSM6 EMG1 ZCCHC4 RPS27 METTL15 DDX49 ESF1 PIN4 DDX27
NDUFAB1 NIP7 RPL37 NOP2 IMP4 NOA1 REXO1 RPS24 DKC1 RBM34 AK6 MYEF2 PNO1 URB1
